actin polymerization or depolymerization
Homo sapiens, Gene Ontology annotations

Assembly or disassembly of actin filaments by the addition or removal of actin monomers from a filament.

Identifier: GO:0008154
Parent terms: is a actin filament organization
Child terms with annotated genes: actin filament polymerization (31); actin filament depolymerization (12)
Aspect: biological process
Evidence codes: IBA biological aspect of ancestor; IDA direct assay; IEA electronic annotation; ISS sequence or structural similarity; NAS non-traceable author statement; TAS traceable author statement

Genes annotated directly (12):
- WIPF1 (WAS/WASL interacting protein family member 1): involved in, TAS PMID:9405671
- WASL (WASP like actin nucleation promoting factor): involved in, TAS PMID:9422512
- GHRL (ghrelin and obestatin prepropeptide): involved in, IDA PMID:15232612
- GHSR (growth hormone secretagogue receptor): involved in, IDA PMID:15232612
- DSTN (destrin, actin depolymerizing factor): involved in, TAS PMID:8399167; IEA
- CFL2 (cofilin 2): involved in, IEA
- ABI1 (abl interactor 1): involved in, NAS PMID:11516653
- VASP (vasodilator stimulated phosphoprotein): involved in, IEA; IBA
- CFL1 (cofilin 1): involved in, IEA
- EVL (Enah/Vasp-like): involved in, IEA; ISS; IBA
- WAS (WASP actin nucleation promoting factor): involved in, TAS PMID:8625410
- ABI2 (abl interactor 2): involved in, NAS PMID:11516653

Genes annotated directly: involved in, IBA (9):
AVIL, VIL1, VILL, FLII, CAPG, SVIL, GSN, SCIN, ENAH

Further genes annotated to more specific terms (34):
MICAL1, COBL, WASHC3, MICAL3, WASF3, ABL1, WASHC5, MSRB2, WDR1, MICALL2, ARPC2, MICAL2, WASF1, DIAPH2, JAK2, PPP1R9B, RAC1, FAM107A, CORO7, MSRB1, ANG, FHDC1, CATIP, TWF1, PREX1,
INF2, DIAPH3, DIAPH1, ARHGAP6, TWF2, AIF1, LMOD2, TTC17, ARPC4
